Abnormal sperm tail morphology
Homo sapiens, Human Phenotype Ontology gene annotations

A structural abnormality of the sperm tail.

Identifier: HP:0012868
Synonyms: Sperm tail anomaly
Parent terms: is a Abnormal sperm morphology
Child terms with annotated genes: Absent sperm flagella (35); Short sperm flagella (40); Coiled sperm flagella (39); Irregularly shaped sperm tail (21); Multiflagellar spermatozoa (4); Bent sperm flagella (4); Altered location of the longitudinal column in the fibrous sheath (1)

Genes with this phenotype in their diseases (2):
- CATSPER2 (cation channel sperm associated 2): Deafness-Infertility Syndrome (OMIM:611102, 3/3)
- STRC (stereocilin): Deafness-Infertility Syndrome (OMIM:611102, 3/3)

Further genes annotated to more specific terms (51):
AK7, AK9, AKAP3, ARMC2, AURKC, BRWD1, CATIP, CCDC146, CCDC34, CCIN, CFAP206, CFAP251, CFAP43, CFAP44, CFAP47, CFAP54, CFAP57, CFAP58, CFAP61, CFAP65, CFAP69, CFAP70, CFAP74, CFAP91, CT55,
CYLC1, DNAH1, DNAH10, DNAH12, DNAH17, DNAH2, DNAH7, DNAH8, DNALI1, DNHD1, DRC1, DZIP1, FKBP6, FSIP2, IFT74, KCNU1, LRRC23, NUP210L, QRICH2, SPACA1, SPEF2, SSX1, STK33, TTC29, USP26,
WDR19
